Organism: Candida albicans SC5314
Source: Candida Genome Database phenotype annotations

Genes whose perturbation gives this phenotype (4):
- HAT1 (histone acetyltransferase catalytic subunit): null, homozygous diploid, classical genetics, YCB-BSA (0.5%) at 30 deg, increased ability to use BSA as a nitrogen source in both solid and liquid BSA media PMID:34289370
- HIR1 (Hir1p): null, homozygous diploid, classical genetics, YCB-BSA (0.5%) at 30 deg, increased ability to use BSA as a nitrogen source in both solid and liquid BSA media PMID:34289370
- SAP2 (Sap2p): null, homozygous diploid, classical genetics, YCB-BSA (0.5%) at 30 deg, increased ability to use BSA as a nitrogen source in both solid and liquid BSA media PMID:34289370
- SAP3 (aspartyl protease SAP3): null, homozygous diploid, classical genetics, YCB-BSA (0.5%) at 30 deg, increased ability to use BSA as a nitrogen source in both solid and liquid BSA media PMID:34289370

Phenotype: nutrient utilization: abnormal (bovine serum albumin)
Parent terms: is a nutrient utilization: abnormal
